Set: peptide metabolic process (GO:0006518)
Species: Danio rerio
Database: FishEnrichr library GO Biological Process GeneRIF Predicted zscore
Set type: genes predicted for the term from their co-expression with genes already linked to it

Genes (108):
- foxh1 (forkhead box H1)
- slc5a12 (solute carrier family 5 member 12)
- sae1 (SUMO1 activating enzyme subunit 1)
- jdp2b (Jun dimerization protein 2b)
- pcna (proliferating cell nuclear antigen)
- cyp2aa9 (cytochrome P450, family 2, subfamily AA, polypeptide 9)
- slc43a1a (solute carrier family 43 member 1a)
- nucleolin (nucleolin multifunctional protein)
- nolc1 (nucleolar and coiled-body phosphoprotein 1)
- cert1a (ceramide transporter 1a)
- hspb1 (heat shock protein family B (small) member 1)
- irx7 (iroquois homeobox 7)
- sox19a (SRY-box transcription factor 19a)
- bmp7a (bone morphogenetic protein 7a)
- meox1 (mesenchyme homeobox 1)
- wt1b (WT1 transcription factor b)
- her7 (hairy and enhancer of split related-7)
- etv4 (ETS variant transcription factor 4)
- gata2a (GATA binding protein 2a)
- wls (Wnt ligand secretion mediator)
- slc26a6l1 (solute carrier family 26 member 6, like 1)
- kri1 (KRI1 homolog)
- fgf24 (fibroblast growth factor 24)
- otx2a (orthodenticle homeobox 2a)
- acvrl1 (activin A receptor like type 1)
- olig4 (oligodendrocyte transcription factor 4)
- her8a (hairy-related 8a)
- fosab (Fos proto-oncogene, AP-1 transcription factor subunit b)
- sfrp1a (secreted frizzled-related protein 1a)
- hnf1ba (HNF1 homeobox Ba)
- tcf21 (transcription factor 21)
- id1 (inhibitor of DNA binding 1, HLH protein)
- tp53 (tumor protein p53)
- utp25 (UTP25 small subunit processor component)
- efnb2b (ephrin B2b)
- cdkn1ca (cyclin dependent kinase inhibitor 1Ca)
- mych (myelocytomatosis oncogene homolog)
- ripply1 (ripply transcriptional repressor 1)
- nxt2 (nuclear transport factor 2-like export factor 2)
- pes1 (pescadillo ribosomal biogenesis factor 1)
- hdac1 (histone deacetylase 1)
- ddx27 (DEAD-box helicase 27)
- lft1 (lefty1)
- gsc (goosecoid)
- akap12b (A-kinase anchoring protein 12b)
- nkx2.7 (NK2 transcription factor related 7)
- ruvbl2 (RuvB-like AAA ATPase 2)
- csad (cysteine sulfinic acid decarboxylase)
- ssrp1a (structure specific recognition protein 1a)
- gar1 (GAR1 ribonucleoprotein)
- snai1a (snail family zinc finger 1a)
- dhfr (dihydrofolate reductase)
- fzd7a (frizzled class receptor 7a)
- elavl1a (ELAV like RNA binding protein 1a)
- sp5l (Sp5 transcription factor-like)
- myf5 (myogenic factor 5)
- spry4 (sprouty homolog 4 (Drosophila))
- her1 (hairy-related 1)
- ddx39ab (DExD-box helicase 39Ab)
- lamb1a (laminin subunit beta 1a)
- egfra (epidermal growth factor receptor a (erythroblastic leukemia viral (v-erb-b) oncogene homolog, avian))
- snu13b (SNU13 homolog, small nuclear ribonucleoprotein b (U4/U6.U5))
- lama1 (laminin subunit alpha 1)
- ren (renin)
- cxcl18b (chemokine (C-X-C motif) ligand 18b)
- tbx16 (T-box transcription factor 16)
- psenen (presenilin enhancer, gamma-secretase subunit)
- yap1 (Yes1 associated transcriptional regulator)
- krt8 (keratin 8)
- egr1 (early growth response 1)
- dpt (dermatopontin)
- alcamb (activated leukocyte cell adhesion molecule b)
- her5 (hairy-related 5)
- snw1 (SNW domain containing 1)
- creb3l2 (cAMP responsive element binding protein 3 like 2)
- vox (ventral homeobox)
- slc16a1b (solute carrier family 16 member 1b)
- gpc4 (glypican 4)
- eif4ebp3l (eukaryotic translation initiation factor 4E binding protein 3, like)
- szl (sizzled)
- socs3a (suppressor of cytokine signaling 3a)
- gata6 (GATA binding protein 6)
- apela (apelin receptor early endogenous ligand)
- hes3 (hes family bHLH transcription factor 3)
- bmp2b (bone morphogenetic protein 2b)
- dkc1 (dyskerin pseudouridine synthase 1)
- crispld2 (cysteine rich secretory protein LCCL domain containing 2)
- vegfd (vascular endothelial growth factor D)
- nop10 (NOP10 ribonucleoprotein homolog (yeast))
- ccnd1 (cyclin D1)
- pip5k1aa (phosphatidylinositol-4-phosphate 5-kinase, type I, alpha, a)
- dpy30 (dpy-30 histone methyltransferase complex regulatory subunit)
- sox3 (SRY-box transcription factor 3)
- metap2b (methionyl aminopeptidase 2b)
- has2 (hyaluronan synthase 2)
- slc4a2a (solute carrier family 4 member 2a)
- greb1 (growth regulating estrogen receptor binding 1)
- cers2b (ceramide synthase 2b)
- cdx4 (caudal type homeobox 4)
- crabp2b (cellular retinoic acid binding protein 2, b)
- msgn1 (mesogenin 1)
- dvl2 (dishevelled segment polarity protein 2)
- sdc4 (syndecan 4)
- nog1 (noggin 1)
- fbl (fibrillarin rRNA 2'-O-methyltransferase)
- cenpw (centromere protein W)
- chrd (chordin)
- smo (smoothened, frizzled class receptor)
